Organism: Homo sapiens
Source: Enrichr library DisGeNET
Set type: genes associated with a disease
Resource: https://www.disgenet.org

Genes (24):
- ARHGEF2 (Rho/Rac guanine nucleotide exchange factor 2)
- AR (androgen receptor)
- CTNNB1 (catenin beta 1)
- LANCL1 (LanC like glutathione S-transferase 1)
- ERBB2 (erb-b2 receptor tyrosine kinase 2)
- EGFR (epidermal growth factor receptor)
- MAPK1 (mitogen-activated protein kinase 1)
- RABEPK (Rab9 effector protein with kelch motifs)
- SFTPB (surfactant protein B)
- ARMH1 (armadillo like helical domain containing 1)
- MMP9 (matrix metallopeptidase 9)
- TP53 (tumor protein p53)
- S100A1 (S100 calcium binding protein A1)
- S100B (S100 calcium binding protein B)
- CEACAM5 (CEA cell adhesion molecule 5)
- TUBA1A (tubulin alpha 1a)
- CD34 (CD34 molecule)
- TP63 (tumor protein p63)
- PSMD7 (proteasome 26S subunit, non-ATPase 7)
- ESR2 (estrogen receptor 2)
- EBNA1BP2 (EBNA1 binding protein 2)
- IL9 (interleukin 9)
- RPSA (ribosomal protein SA)
- NKX2-1 (NK2 homeobox 1)

Set: Pulmonary Sclerosing Hemangioma
